Protruding Ear
Homo sapiens, Harmonizome dataset DisGeNET Gene-Phenotype Associations

Angle formed by the plane of the ear and the mastoid bone greater than the 97th centile for age (objective); or, outer edge of the helix more than 2 cm from the mastoid at the point of maximum distance (objective). (Human Phenotype Ontology, HP_0000411)

Link: https://www.disgenet.org/browser/0/1/0/C1855285
Set type: phenotype
Association: gene-phenotype associations curated from genetic association studies
Measurement: genetic association by data aggregation from genome-wide association and other genetic association studies

Genes (145):
RYR1, TTN, FMR1, TFAP2B, PACS1, ANTXR1, OTUD6B, CAMTA1, HNRNPK, RFC2, GTF2IRD1, NALCN, CLIP2, GTF2E2, SON, EXT1, MED12, FKRP, SHANK3, PYCR1, KIF11, TBX22, BLM, PLK4, NDP,
LIMK1, DCAF17, MT-ND4, NSUN2, WNT4, LIG4, CLTC, COL6A1, SLC16A2, POMK, ERF, RNF113A, MAB21L1, PIEZO2, MT-ND1, CCDC8, B3GALNT2, ANKRD11, SH3PXD2B, APC, GJB4, RB1, MT-ND5, POMGNT2, RPS6KA3,
MBTPS2, AP1S2, WNT7A, KDSR, BAZ1B, CAMK2G, PTPN11, NECTIN1, MBD5, TBL2, COL4A1, ERCC3, GJA1, TXNL4A, TRPS1, COL6A2, CLCF1, FOXG1, BIN1, DAG1, ARX, DLX4, TP63, FGFR1, ALDH18A1,
TAF1, RPL10, HUWE1, RAP1A, GJB3, FKTN, ADNP, FRMD4A, NEK1, COL6A3, POMT1, CRPPA, POMGNT1, ZDHHC9, CHRNA7, OTX2, POMT2, FBN1, LARGE1, EDNRA, SPEG, MYH3, MPLKIP, TUBGCP4, NHS,
TUBGCP6, KMT2D, FLNA, UPF3B, OBSL1, ERCC2, TBX4, KCTD1, LGI4, TRAIP, ATP6V1A, TPM2, GTF2I, TNNT3, KCNK9, MT-CO3, RXYLT1, MT-CO2, RAP1B, CUL7, TNNI2, DSE, B3GLCT, BPTF, SKI,
ELN, EIF4A3, SCARF2, KDM5C, EYA1, KDM6A, PQBP1, LRP4, DPP6, MT-ND6, COL3A1, GTPBP2, OCRL, FBXL4, MT-CO1, B3GNT1, PAX1, CHST14, PRUNE1, GTF2H5
